Organism: Mus musculus
Source: miEAA, miRWalk GO mature

microRNAs (22):
- mmu-miR-24-3p
- mmu-miR-27b-3p
- mmu-miR-106b-5p
- mmu-miR-9-5p
- mmu-miR-136-5p
- mmu-miR-20a-5p
- mmu-miR-93-5p
- mmu-miR-455-3p
- mmu-miR-23b-3p
- mmu-miR-15a-5p
- mmu-miR-133a-3p
- mmu-miR-140-5p
- mmu-miR-18a-5p
- mmu-miR-425-5p
- mmu-miR-1a-3p
- mmu-miR-17-5p
- mmu-miR-124-3p
- mmu-miR-324-3p
- mmu-miR-340-5p
- mmu-miR-122-5p
- mmu-miR-7b-5p
- mmu-miR-301b-3p

microRNA set: GO0007369 gastrulation
